Organism: Sus scrofa
Source: Gene Ontology annotations
Aspect: biological process
Evidence codes: IBA biological aspect of ancestor; IEA electronic annotation

Genes annotated directly (2):
- MTARC1 (mitochondrial amidoxime reducing component 1): involved in, IBA; IEA
- MTARC2 (mitochondrial amidoxime reducing component 2): involved in, IBA

GO term: nitrate metabolic process
The chemical reactions and pathways involving nitrates, inorganic or organic salts and esters of nitric acid.
Identifier: GO:0042126
Synonyms: nitrate metabolism
Parent terms: is a oxoacid metabolic process; is a reactive nitrogen species metabolic process
